PS(20:4(5Z,8Z,11Z,14Z)/20:4(5Z,8Z,11Z,14Z))
Homo sapiens, Harmonizome dataset HMDB Metabolites of Enzymes

Link: http://www.hmdb.ca/metabolites/HMDB12438
Set type: metabolite
Association: protein-metabolite associations by manual literature curation
Measurement: association by literature curation

Genes (39):
- TRIP10 (thyroid hormone receptor interactor 10)
- SERINC5 (serine incorporator 5)
- SERINC1 (serine incorporator 1)
- DGKA (diacylglycerol kinase alpha)
- SCARB1 (scavenger receptor class B member 1)
- INPPL1 (inositol polyphosphate phosphatase like 1)
- ATRX (ATRX chromatin remodeler)
- PLSCR4 (phospholipid scramblase 4)
- PLA1A (phospholipase A1 member A)
- CPNE1 (copine 1)
- PTDSS1 (phosphatidylserine synthase 1)
- DGKB (diacylglycerol kinase beta)
- PLSCR2 (phospholipid scramblase 2)
- DGKG (diacylglycerol kinase gamma)
- CAVIN3 (caveolae associated protein 3)
- ATP8A1 (ATPase phospholipid transporting 8A1)
- PISD (phosphatidylserine decarboxylase)
- PRKCA (protein kinase C alpha)
- FNBP1 (formin binding protein 1)
- SMPD4 (sphingomyelin phosphodiesterase 4)
- JMJD6 (jumonji domain containing 6, arginine demethylase and lysine hydroxylase)
- CAVIN2 (caveolae associated protein 2)
- CPNE6 (copine 6)
- SERINC4 (serine incorporator 4)
- PLSCR1 (phospholipid scramblase 1)
- ANXA9 (annexin A9)
- SCIN (scinderin)
- MOGAT2 (monoacylglycerol O-acyltransferase 2)
- MFGE8 (milk fat globule EGF and factor V/VIII domain containing)
- CXCL16 (C-X-C motif chemokine ligand 16)
- PLA2G10 (phospholipase A2 group X)
- PLCD3 (phospholipase C delta 3)
- PLSCR5 (phospholipid scramblase family member 5)
- SMPD3 (sphingomyelin phosphodiesterase 3)
- PLSCR3 (phospholipid scramblase 3)
- PTDSS2 (phosphatidylserine synthase 2)
- DGKD (diacylglycerol kinase delta)
- FNBP1L (formin binding protein 1 like)
- PIK3C2A (phosphatidylinositol-4-phosphate 3-kinase catalytic subunit type 2 alpha)
